# SMURF2

Organism: Homo sapiens
Source: miEAA, NPInter precursor

microRNAs (2):
- hsa-mir-107
- hsa-mir-222
